Transcription factor: eor-1 (C2H2-type domain-containing protein;Zinc finger protein)
Organism: Caenorhabditis elegans
Source: TF2DNA, genes with a predicted binding site upstream (part 3 of 5)

Predicted targets, continued:
F26F4.6, F02D10.2, clec-173, aqp-11, rbm-3.2, F46H5.4, F14F9.8, B0244.7, B0348.1, xpa-1, clc-1, Y39B6A.10, Y26D4A.17, nhr-183, Y71A12B.12, fbxb-82, F21H7.5, C28H8.7, srh-229, T24D8.6, sid-1, catp-8, ssb-1, F33G12.6, cdh-7,
F13A2.4, T20B6.1, best-13, cex-1, C27D6.3, gcp-2.1, fbxc-58, F23H11.2, nlp-62, cyp-35A4, F53F4.4, tag-280, C01G10.5, C34E11.7, rcan-1, col-180, eco-1, epg-6, F40G9.5, ZC196.2, F28A10.2, chl-1, F16G10.2, pqn-91, B0361.4,
F43G9.13, srz-1, pck-2, ndua-7, dnj-14, C36B1.14, fbxb-44, F19H6.5, Y71A12B.23, ceh-16, idpb-2, F40G12.9, msp-19, F46A9.1, pes-4, F13B12.4, spig-13, str-68, dhsl-4, slc-17.3, tat-2, flh-1, ric-19, nlp-33, tmed-12,
grd-15, F19G12.4, rpc-11, amx-2, T02E1.8, C39B5.6, nspa-2, ddx-10, msh-6, hrpc-1, gras-1, F54D11.4, C50C3.1, nep-1, F47B8.14, F32D8.15, lgc-19, lec-6, srd-73, pxl-1, Y34B4A.4, F23F1.4, arr-1, kin-1, vps-16,
lgc-9, K03D7.9, Y60A3A.25, F23F12.13, C18E9.7, ctsa-1.2, cyp-33C3, ZK1128.7, gcy-11, dhhc-11, smcr-8, cccp-1, T21E8.7, clec-36, cTel55X.1, spex-1, rom-1, cytb-5.2, Y34D9A.8, sumv-2, T09E11.3, R04B3.1, ZK470.6, grl-30, twk-2,
F59B10.2, Y45F10D.15, rcat-1, Y27F2A.8, chtb-2, mcu-1, rdy-2, let-23, F36H9.8, asm-3, fbxc-49, par-4, chk-1, srz-54, osgn-1, Y62H9A.10, dhfr-1, K12C11.1, arg-1, afmd-2, eef-1B.2, ist-1, C17C3.13, srd-21, idpa-1,
Y52E8A.2, twk-29, Y82E9BR.1, R119.1, F35E8.13, ZK262.20, C49F5.5, srd-49, tufm-1, arch-1, srz-5, tsfm-1, Y57G11C.51, Y49F6C.2, math-13, gtnt-22, Y24D9B.1, K09F6.7, rpb-5, atat-2, dmsr-6, ZC449.5, T04C9.1, irk-2, sdz-6,
T05C1.1, F14D7.9, klp-6, apc-2, C48B4.12, Y37H2A.13, E02C12.9, fbxa-144, timm-17B.1, srw-102, lin-5, fipr-7, cysl-3, F54H5.3, cas-2, pifk-1B, nstp-10, pqn-35, idh-1, F49D11.3, fipr-19, srw-77, coel-1, ell-1, nhr-277,
nssp-13, Y8A9A.2, skr-2, chd-3, C08E8.4, F36H12.15, cct-2, T15B12.1, sqst-3, pri-2, snx-17, ttc-5, F44E7.7, F23F12.12, C34B4.4, D1046.16, K10G4.3, pat-9, srw-108, obr-3, his-5, thn-2, nssp-61, R01E6.5, ama-1,
F25E5.2, coq-6, pde-1, EGAP9.3, egl-10, mrpl-47, E04D5.4, F22E5.7, W01B6.5, Y53F4B.12, unc-1, C25F9.6, jnk-1, vps-39, W04A4.3, F55C9.3, F37H8.5, gar-3, C12D8.21, T22B2.3, K11H3.4, ras-1, atg-3, ins-31, pxn-2,
wrt-1, brc-2, asm-1, flp-17, wbp-11, Y14H12B.2, Y49F6B.13, Y48E1C.1, M01G12.14, nssp-16, Y52B11B.1, nstp-1, ZC21.8, ntl-9, str-89, tgt-2, R07E5.6, C29E4.10, C54D2.6, pigu-1, maph-9, pyk-1, vhl-1, nhr-3, T15D6.5,
srh-140, E02H9.1, vps-25, F23B2.7, mnr-1, F26H11.4, nid-1, E03H4.4, ztf-23, ces-2, srab-11, C55B7.3, gtnt-51, Y44E3A.1, ceh-87, mbk-2, catp-6, srbc-77, F19C7.6, F25E5.9, C39B5.5, pgph-3, Y105C5A.10, srw-84, Y111B2A.27,
glb-2, C11H1.7, gsp-4, C03A3.2, F22H10.6, clec-19, T05F1.13, F20A1.6, col-178, unc-97, F36D1.6, agt-1, wrt-3, sup-9, R05H11.2, F53G12.11, set-4, natc-1, try-9, nhr-85, F35G2.5, cpg-3, F31E9.3, sri-13, H12D21.3,
rplp-0, ensh-1, Y39B6A.32, srh-276, T14G11.1, dhs-27, C26H9A.3, C46G7.5, mltn-4, nssp-53, Y72A10A.1, F52C6.2, acly-2, sulp-6, srh-130, F46F11.7, K07A1.13, R08E3.3, M04C9.1, mdt-17, gex-5, F14F3.5, vglu-2, dot-1.4, him-3,
ins-12, cup-2, T25G3.3, K07F5.8, F48C1.5, Y46G5A.36, Y102E9.6, F14H12.7, duo-2, tir-1, ksr-2, ugt-66, K05F6.12, F43G6.8, alh-8, znf-706, F40A3.2, erg-28, R12B2.6, ZC334.7, gon-14, fipr-29, slrp-1, F26F2.4, C15H11.1,
rab-6.1, Y71F9B.6, ythc-2, W02B3.4, hlh-16, T28F2.1, icd-1, C36E6.2, gtnt-46, srlf-27, cut-6, col-140, haf-1, T26C5.4, Y82E9BL.12, W06B4.2, W05H7.1, cyp-29A4, emb-27, F40G12.6, fil-2, T08B2.4, K10G9.2, cept-1, hpa-1,
Y6D1A.2, spe-15, sri-17, dbd-10, Y76B12C.9, fipr-15, tpst-2, tps-2, nhr-140, F29B9.1, phat-2, hex-4, rabr-1, tln-1, apc-10, gas-1, ced-6, ZK546.2, F23C8.1, Y61A9LA.4, srf-5, T04A6.3, W03D8.2, ubxn-6, nspb-3,
srd-42, pro-3, larp-5, rin-1, lrp-1, R02D5.4, lgc-53, hlh-33, spe-39, ucr-1, R02D5.1, zmp-4, F21E9.6, Y39E4B.13, snpc-3.4, tyr-5, aakb-2, R05D3.3, fbxb-58, clec-70, str-229, F10E7.5, K07E8.1, F11G11.5, Y54G11A.2,
H10D18.1, supr-1, grld-1, C55C3.1, F48A11.2, col-84, H21P03.10, K02F6.3, C47E8.4, F10A3.16, C49H3.3, cng-1, prhg-1, F14B8.4, K04F10.3, nssp-33, C49C3.15, fbxc-36, ufd-3, mex-3, Y32B12B.1, nlp-17, ZK686.2, ints-9, npp-13,
ZK662.2, pqn-80, C49C8.6, sra-30, C34B4.5, F44F4.15, wdr-48, fask-1, spot-1, ZK287.4, C15H7.3, bah-2, C01G10.7, scav-2, K08B5.1, chil-26, C09G9.8, F25B5.6, C33G3.5, K09H9.7, F30F8.9, myo-2, blos-4, fbxa-3, T12A7.10,
ugt-17, C25G4.3, nspg-4, trcs-2, hum-7, rhgf-3, dnj-13, K04C1.5, Y17D7C.6, T01G5.8, R06B10.7, xpo-7, inx-1, Y51H7C.7, srd-70, nas-32, W03F9.1, K10G4.16, cdc-25.3, fbxa-203, F16B4.4, flp-6, Y105C5A.1269, F54C9.7, F44B9.10,
C50F2.4, B0353.1, btb-15, T26C11.4, pqbp-1.2, F31F6.2, clec-151, nduv-2, nhr-63, Y75B7B.2, F33G12.3, lmbr-1, Y55B1AL.1, clec-156, rol-3, Y50D7A.12, C56C10.11, Y53F4B.9, T16G1.9, Y53G8AR.1, smcl-1, aps-2, B0511.6, mtcl-1, ugt-58,
nkat-3, F02H6.3, clec-100, rpl-10a, F58E6.11, bath-40, clc-20, F56F4.8, T24A6.2, exos-3, R151.1, F35H8.1, C33D3.3, hsp-16.1, aat-2, C06E7.2, ZC190.10, pud-1.2, Y116A8C.23, R02E4.3, srh-241, lin-11, col-75, F11A10.5, ZK353.4,
met-1, Y46E12A.5, Y17G7B.12, arc-1, T28B11.1, K06H6.5, srbc-21, trx-2, psf-3, cdka-1, brap-2, dnc-6, dpy-26, cox-11, bus-19, cogc-4, Y37D8A.3, F35F10.10, chil-14, pad-1, dnj-21, gst-14, mlc-3, sra-2, Y53G8AM.6,
nse-1, pcs-1, F56D6.8, F53C11.5, tbc-7, lir-1, best-22, rmd-1, his-46, pqn-84, eat-5, jac-1, clec-65, E02H4.8, ZK673.5, D2007.1, Y60C6A.1, famk-1, B0207.7, T16H12.9, F17B5.4, cyp-35D1, T08G5.3, F12A10.6, ztf-14,
F52G2.3, srlf-36, noca-2, dhhc-4, slc-17.2, ncx-10, B0393.5, clec-246, glr-3, F01F1.11, W04G3.11, fbxa-105, odr-8, Y53C10A.6, srg-3, B0416.3, Y69E1A.1, pgp-12, C02G6.1, tbcb-1, R10E9.3, Y59A8B.25, F31D4.8, tmbi-4, mmaa-1,
Y55F3C.13, che-13, rbm-26, ast-1, F52E1.2, srx-41, ceh-10, kle-2, K09E2.3, ceh-19, gly-19, Y46G5A.38, slc-28.1, K07A12.8, mlst-8, nhr-15, athp-2, cbs-2, F09C6.13, B0310.1, ugt-59, ZC262.1, T16H12.2, cpx-1, K05F1.1,
srb-8, C45H4.13, lrpc-1, C55A6.11, ace-3, C34D4.3, ceh-12, Y48D7A.1, gphr-1, T10B5.7, F07C6.3, K09C8.2, gly-17, rhy-1, K11E4.6, Y48B6A.13, F15H10.8, daf-1, R09H10.2, F46A8.4, str-77, cki-2, F07E5.5, qua-1, fbxa-206,
Y61A9LA.3, T22B7.4, kel-8, cyp-23A1, sor-1, pxd-1, C48E7.1, adbp-2, C29A12.1, ora-1, D1086.12, srlf-34, usp-33, F10C1.9, uvs-1, T24E12.2, T05F1.5, C10A4.3, C44C10.10, nep-11, lrch-1, srbc-58, irld-47, F01F1.14, tsp-3,
F19B10.13, ncam-1, Y57G11C.14, F42A10.6, str-56, alh-4, zig-6, ints-11, Y106G6E.1, Y9C2UA.2, C54G7.1, lpd-7, B0272.3, C06B3.1, C06A6.2, tag-229, lev-8, T11G6.5, spat-3, Y105C5A.1270, K09D9.1, C06A12.8, nspe-8, srw-94, hrg-13,
cyh-1, ceh-21, F14F3.4, upb-1, droe-8, dbd-7, aakg-3, cyp-34A10, T28C6.5, M01H9.5, F29C6.1, sru-21, sip-1, C03B1.6, flad-1, vha-11, str-146, goa-1, nrfl-1, K09B11.5, cogc-5, nstp-9, cky-1, srh-277, saps-1,
C48D1.1, msp-50, mat-3, lgc-16, F52F12.8, T08D2.4, slc-17.1, math-38, C37C3.1, Y37E11B.9, Y116A8B.1, his-66, him-10, F46A8.6, chs-2, C09B7.2, mltn-5, Y69E1A.8, pha-1, cyp-13A5, kel-20, R09A8.9, nhr-175, F52B10.3, Y55F3BR.6,
C45B2.2, aqp-7, C48B4.6, R03G5.6, T24D5.6, sptl-2, srh-179, Y7A5A.5, best-12, B0261.5, arp-6, F59A3.8, R03H10.2, slr-2, K12H4.5, F58H1.5, ZK1236.1, str-93, C09G4.4, haf-6, srb-17, cyp-13A7, srlf-33, clec-86, set-8,
pcp-1, K05F6.4, unc-78, 21ur-10290, C13A2.10, T06C12.12, fbxb-53, R04F11.5, Y57G11C.38, rle-1, zfp-1, W01D2.6, F11C1.4, unc-22, C34D1.4, txt-6, F56D5.6, Y82E9BL.1, Y43F8C.18, rsd-6, linc-114, cyn-8, F02H6.71, T26C12.1, ZK218.3,
C34E11.2, nssp-91, C45G9.10, snet-1, F35E2.1, cpf-1, glb-5, R03H10.7, npr-2, rrf-3, fbf-2, F58H1.6, etfr-1, rad-54.L, zag-1, lrk-1, stip-1, pssy-2, clec-53, str-25, rab-14, Y54F10BM.20, bath-7, clec-144, T25B6.1,
B0511.11, mix-1, sgcb-1, F52B11.2, R12C12.5, pmt-1, T05H10.4, F15A4.10, C07D8.5, F28A10.9, K07D4.6, W03H9.1, F28B12.6, mom-2, str-162, acdh-4, Y57G11C.43, K07G6.1, acn-1, lbp-7, cwc-15, sto-3, cyc-2.2, srg-32, rpt-3,
nhr-274, clec-45, Y18D10A.3, npp-15, pst-2, C54F6.18, spe-10, T28A8.4, Y92H12A.2, Y105C5B.18, sart-3, tmed-13, clec-150, sdz-23, dct-6, Y106G6H.8, srj-15, ints-1, srw-67, srw-120, Y54G2A.41, efhd-1, F56C9.3, hot-4, rme-1,
F21H7.12, snf-3, snf-8, F56H1.10, R05D3.12, 21ur-9334, Y106G6H.13, Y32B12C.1, T04D3.8, srx-68, fbxc-53, Y54E10A.11, K04C2.3, klp-15, odd-2, smk-1, pals-32, npax-3, wht-1, C33B4.4, Y39A3B.1, nex-3, C09D4.3, C01G5.4, F55D12.5,
C16A11.4, clec-29, cpg-18, dop-3, F38A6.4, clec-264, srg-8, F28G4.2, phf-15, W02D9.2, C24D10.4, Y75B8A.44, C56C10.6, K02D3.1, lonp-2, skih-2, hpo-12, C34E11.4, Y73C8B.2, Y26D4A.21, qui-1, C17C3.11, mig-5, K07B1.7, his-41,
F16H6.5, nlp-30, Y37A1A.2, Y116A8C.49, T11G6.4, ZK1290.5, E03H12.4, abhd-14, C14H10.3, rde-12, gipc-2, dagl-2, rop-1, skpo-3, C33E10.10, F59A1.13, ccb-2, sdz-20, T10G3.2, C15C8.6, H10E21.4, cox-7C, F40E12.1, fbxl-2, gtnt-26,
ins-36, C18G1.1, scav-4, ced-4, F44A2.7, T27E4.5, mals-1, F56C3.5, F19B2.5, T26E3.5, fbxb-93, srd-38, srd-25, ptr-25, ckk-1, srb-18, dhs-12, sre-2, F36D1.15, K04H8.3, cmtr-1, Y5H2B.3, C44E4.5, F52D2.12, F33E2.6,
srg-19, npp-12, C30G12.1, eif-2beta, K07E3.2, gtnt-58, pod-2, srx-90, calf-1, sre-1, meg-4, csr-1, fbxc-50, daf-15, str-193, gcy-12, Y48G1BM.6, ced-5, emr-1, fbxc-51, mlc-5, Y38F1A.1, popl-4, M01G12.2, srj-21,
C05D11.1, Y32B12B.2, lron-7, ets-10, nspf-2, acs-3, vet-6, ZK673.2, clec-90, T07D4.2, pcp-2, Y50D7A.13, F53B6.5, vha-9, H01G02.1, ZK402.1, H12I13.5, C18B2.3, D1054.19, cct-1, ZK1321.4, F31A9.2, K08A2.2, F22B8.3, K02E11.3,
mig-2, rab-39, D2023.4, grd-1, T05E12.3, thoc-2, C06C3.3, nhr-180, clec-137, F40E3.3, C49C3.6, B0361.9, Y52B11A.19, oac-46, fbxa-182, figo-1, sre-52, T24A6.1, dct-5, fbxa-67, clc-28, nlp-59, prx-19, smf-1, hpl-1,
rde-1, T07F8.4, dod-23, F14H3.15, gldi-10, polk-1, ZK563.7, ssp-36, taf-11.1, rnst-2, mys-4, sri-34, nspa-9, Y54E2A.4, clec-167, znf-474, ZC302.3, vit-2, Y25C1A.8, sca-1, vit-6, ugt-20, Y14H12A.2, tat-6, gsto-2,
clec-222, F31A3.5, npr-37, ZK218.8, zip-5, gana-1, rde-4, dao-5, C29F9.8, dpy-18, Y82E9BR.8, decr-1.1, Y70G10A.3, jmjd-3.3, ztf-20, inx-16, cec-1, dbd-14, alg-4, F09C6.12, F47B8.8, T22B7.3, enri-2, C10E2.5, K07H8.11,
F46F5.16, nhr-5, sec-10, fbxa-46, str-48, Y41D4A.7, F46C3.7, Y53C12A.11, ins-27, sdz-24, hrg-11.2, prom-1, twk-30, Y119C1A.1, hpo-8, rsbp-1, jamp-1, str-160, cuc-1, R07E5.4, C27A7.3, CD4.1, srh-104, msd-3, nhr-1,
nimk-1, clec-66, C17G1.2, F21D9.11, C16C8.8, vps-33.2, K09E3.4, sol-2, clec-224, B0491.6, srw-54, F35E8.6, C50F7.5, ivns-1, pcf-11, mrpl-22, pry-1, T06G6.4, F18A12.2, bath-1, utp-11, sox-2, zyg-9, clec-101, F13A2.9,
bath-27, his-43, sru-31, Y71F9AL.10, rpl-21, T13F3.4, 21ur-13277, dyf-18, cgp-1, sst-20, ttbk-8.2, F53C3.4, his-19, srd-68, C08E8.5, josd-1, egl-13, trmt-10C.2, srz-3, F10D11.3, oac-40, dli-1, sri-40, W06E11.1, pgp-2,
parp-1, sde-2, R08C7.1, pqn-22, obr-4, C54D10.5, hyl-1, srsx-27, nlt-1, R05A10.3, Y54F10AL.1, ddo-1, nep-24, znf-598, M01F1.4, phaf-1, F14D7.18, tmem-231, Y73E7A.3, swt-5, otpl-5, Y48A6B.10, nape-2, C50F2.5, C01B7.3,
F15B10.3, pgph-2, isy-1, R13H7.2, F53B1.3, T26E4.3, C50C3.5, dve-1, F26F2.5, clpr-1, glb-28, clec-1, F18E9.8, lsy-12, srbc-39, xrn-1, nhr-50, Y60A3A.21, dpy-13, ZK228.13, dbd-18, rad-50, cpr-3, T22D1.3, C03B8.2,
sql-1, decr-1.3, pmlr-1, Y43D4A.5, T13C5.3, K01A6.8, E01G6.1, ZK616.3, AH9.3, F49E12.7, F44F4.10, W04H10.2, Y38H8A.7, ajm-1, srh-138, unc-57, rap-2, marc-4, Y106G6H.9, hsp-60, Y46G5A.22, T06A4.1, F41G3.2, wdr-20, C26F1.1,
F37C4.7, sao-1, T12A7.2, C45G9.4, med-1, W08E12.4, F47B10.3, srd-18, nhr-31, ran-5, srt-69, DC2.5, ZK287.9, hel-1, C17H1.2, syd-9, R10E4.3, Y110A2AR.1, sas-6, mlt-8, nhr-278, srw-87, F13E9.13, str-154, F33D11.7,
grl-13, C18H7.12, Y48G8AL.16, srbc-83, skr-12, fbxb-8, nhr-56, Y57A10A.8, F10E7.3, unc-115, C44C10.12, C17H11.1, gpr-158, Y73B6BL.44, Y6B3B.1, rgs-6, sec-62, F35C11.7, nhr-195, D1025.1, eif-2Bdelta, fbxb-96, B0024.3, ZK757.1, sri-78,
F47F2.2, F36D1.5, C17A2.3, nhr-84, C12D8.9, mps-2, C44B7.7, T09B4.8, T20D4.15, mdt-1.2, Y66H1A.5, vps-24, srv-15, his-55, Y45F10B.59, F58F9.6, str-226, Y54G2A.20, C25E10.11, W03A5.4, VC5.2, C14B1.3, acl-8, ssp-37, irld-15,
his-47, srw-2, mrpl-40, Y57G7A.2, hpr-17, Y71H2B.5, T02H6.6, exos-1, rad-54.L2, kin-5, mob-2, rpn-3, inft-2, abf-2, Y105C5A.1272, pgp-3, F45D3.4, C30H6.8, hot-1, Y22D7AL.7, pif-1, ekl-5, C46E10.3, F46B6.13, taf-13,
cec-6, cyn-1, col-74, K08D12.8, srz-31, daf-5, Y59E1B.2, C09D4.2, mak-2, bre-5, K10H10.10, H12I13.1, atg-2, abu-10, fbxa-60, W03D8.11, nmy-1, hda-1, chpf-2, srd-33, F58F12.3, R12B2.8, taco-1, rnp-6, math-17,
C27D8.2, srx-3, delm-2, F07A11.4, pigc-1, pax-2, nfi-1, tag-18, rga-3, wip-1, epg-9, F54F7.8, F13A7.7, pas-4, M151.7, mig-21, clec-188, rfl-1, K09H9.8, sru-27, ndub-11, acd-3, F32H5.3, M05B5.1, C04G2.5,
swt-6, glct-5, cyn-6, ecps-1, E01G4.6, T04C12.1, pqn-63, clec-183, fbxb-21, K01A11.3, F02E9.5, F21A9.1, C15H9.2, flap-1, ran-1, atf-2, dct-19, str-243, flp-33, tap-1, Y75B8A.39, F09C6.3, acl-13, Y75B12B.13, W02D7.9,
ddn-2, C10A4.4, Y47D3A.14, hal-3, srbc-24, mtr-4, dnc-4, phat-4, mrp-5, kin-30, smoc-1, C32D5.10, R10E8.5, sap-140, gpd-4, zyg-8, acy-1, tut-2, B0310.2, F55D1.1, clc-15, ccch-1, K10C3.5, emc-6, lin-46,
sdz-25, F56C9.6, F23D12.10, lido-16, C01A2.6, clec-262, map-2, grd-9, C25A8.1, ZK994.6, affl-1, Y82E9BR.7, dnj-25, nep-18, rsp-5, fubl-1, sna-1, dbd-12, nep-26, F48A9.2, F54E7.6, dpff-1, cdr-1, mrck-1, fmi-1,
srg-39, scl-23, H14A12.3, fmo-1, nex-2, F54D8.6, F16F9.3, F02H6.7, nft-1, ikb-1, W02D9.6, C08G5.1, T02G5.7, tbc-10, hmg-1.1, gldr-2, spia-1, smvt-1, T07C12.10, F32H2.8, fbxb-116, pygl-1, dhhc-8, T21E3.2, ugt-40,
clec-12, cln-3.3, Y57G11A.5, bpnt-1, C08F11.3, gpa-2, C02B10.3, lin-15A, shpk-1, rab-30, mihp-1, K09H11.10, arrd-15, spo-11, wrt-9, let-522, T19E7.6, nhr-72, lpr-4, ZK353.10, K11H12.5, F14H3.14, F40F11.3, npp-5, dsh-1,
ift-81, flr-1, F52E1.14, R13D11.11, F59F3.6, C05C12.6, R04A9.6, F46B3.15, C47A4.5, tag-321, tkr-2, B0564.9, msp-113, nep-15, F17C8.9, ZK632.12, dhhc-13, K09H9.5, pud-2.1, F32H2.10, sri-20, mdt-11, C01A2.9, Y41E3.22, M05D6.2,
C18D11.10, msrp-3, T26G10.4, epg-4, csp-3, trp-4, srlf-30, M04D5.1, asp-9, C52B11.4, C35E7.3, tag-124, C15C8.8, C14C10.1, trak-1, ugt-4, srx-64, trx-3, H13N06.2, nlp-12, C18A3.7, his-12, coq-4, Y75B8A.8, str-168,
col-169, F02E8.4, rga-6, dnj-16, B0238.9, dhs-11, col-91, clec-62, ilc-17.1, twk-43, sra-17, H09F14.1, fbxc-38, mua-3, oac-52, wars-1, ZK1240.5, prx-10, srp-3, F37D6.4, col-141, pas-7, Y75B8A.31, F43E2.6, iars-2,
aex-4, wshc-2, T01B7.5, srj-4, apa-2, C16C8.19, col-56, Y54G2A.38, uaf-2, C06B8.11, F47C12.12, tsp-8, T19D12.10, srb-1, C50F2.1, aqp-12, mboa-2, F28A10.10, sqv-3, R11D1.13, ZK1320.11, F55H2.5, C08F11.17, ges-1, F14D7.12,
Y53F4B.11, fbxc-30, F23F1.6, myrf-2, gskl-2, tmem-135, rps-26, ptp-5.1, C50H11.17, W03G9.10, ugt-49, T10D4.1, T06D8.9, W09B7.2, sftd-3, cest-1.1, F40G9.6, mag-1, ZC513.2, pqn-78, F21D9.1, tiam-1, M117.3, Y60A9.3, F56D6.11,
nhr-88, unc-86, Y47D7A.13, F57C2.5, C52D10.1, unc-79, C45E1.5, M02B7.2, C08G9.1, D1081.12, erd-2.2, F08G12.1, str-16, K12D9.1, ccz-1, tbc-1, F53B3.6, ZK1010.8, Y38F2AR.6, Y49F6B.6, F41H8.1, col-133, nstp-8, Y73B6BL.12, dhs-15,
dpy-2, C10C6.7, str-134, glna-1, R12E2.14, sri-67, nspb-11, mxl-2, ZK813.3, C17A2.7, syp-6, srdf-2.1, Y59E9AR.7, fbxa-161, klf-2, M01B2.8, lin-22, spr-4, oac-16, Y39A1A.18, grl-21, clec-17, lis-1, W06G6.17, F54G2.1,
srw-40, C03H5.7, nasp-1, F54F11.1, chaf-1, idhg-1, slc-25A29, ent-7, sra-8, sre-37, ZK353.2, his-35, W05H12.1, F46B6.10, sma-5, sru-37, gfm-1, col-184, T20B12.7, lec-3, srb-6, C07F11.2, K02F3.12, fbxa-99, T24A6.7,
pgp-6, tmem-17, ncr-1, unc-17, btb-7, puf-3, ran-2, T02E9.6, mys-1, C08E8.11, Y57G11C.3, Y75B8A.32, Y17G9A.2, cec-3, gbh-2, age-1, prp-3, nas-38, Y81B9A.3, str-164, inx-7, pho-12, sas-1, apt-9, Y52B11A.4,
F38A5.6, sly-1, C30G12.6, mec-6, nhr-80, T08G3.7, best-8, C29G2.2, hen-1, C06A5.3, zyg-1, T07D3.3, hsp-16.48, C07H6.2, rba-1, sft-1, T21G5.2, srsx-10, msrp-1, aho-3, cdap-2, gtnt-53, srx-20, Y49F6C.7, gasr-8,
mrps-7, F07G6.9, gtnt-13, C41H7.1, sdc-1, emb-8, rol-1, aqp-10, lipl-5, sbsp-1, C17H11.4, syp-3, test-1, ptr-5, T27E9.6, F42C5.4, cyp-34A8, vamp-7, efl-2, srx-4, sre-49, famp-1, ZK512.1, puf-5, ZC328.5,
srsx-22, tag-281, H29C22.1, nhr-281, cpna-5, C27A7.5, ugt-42, F47B3.4, srlf-5, F26A1.4, Y48G8AL.15, C07E3.3, Y18D10A.4, H05L14.1, Y53F4B.51, Y39A1A.21, Y40C7B.3, srh-183, mth-2, ZC190.2, T13F2.6, nhr-98, srh-116, F14D2.7, Y60A9A.1,
C08F8.3, hgap-1, ugt-67, F15E6.6, skr-7, F20H11.1, lbp-8, C03C11.1, pfas-1, nhr-21, C15F1.8, pqbp-1.1, ahcy-1, nduf-6, kvs-4, T28A11.16, fbxb-87, C49F5.8, pbo-5, F40H6.6, rbr-2, srh-49, F09C8.1, C16C8.7, cyp-33C7,
H03G16.5, spig-16, F47B8.3, rps-28, cln-3.2, apc-11, T27F6.6, piit-1, cho-1, B0513.4, str-57, nhr-213, F55A4.4, F44E5.4, nspe-7, ZK686.6, fbxa-79, slc-9B.2, R08F11.4, mcm-3, rdl-1, nhr-233, swsn-1, ZK105.1, T26E4.4,
tag-294, ZK856.14, clec-194, T20F5.4, sra-12, mup-2, T24F1.4, F57C2.4, ctf-8, srb-9, Y39A1A.17, tag-307, fdgt-2, F58E6.5, ugt-32, zyx-1, F44E2.7, tmd-2, T06D4.1, gmap-1, Y39G8B.10, K10D11.3, F17C8.3, metr-1, tsp-21,
C06A1.7, F35C5.1, tbx-9, ttbk-3, F15B9.11, K02D10.3, erp-44.3, K08D8.1, srh-269, F58A6.9, atf-4, gst-28, F53F10.8, hpo-30, Y108F1.1, Y51H4A.6, R02F11.2, F40F9.10, plc-2, F16B4.7, cof-2, nep-9, Y23H5B.3, erd-2.1, str-123,
srt-29, ocr-3, C17B7.2, str-39, F56A8.3, abts-1, Y95B8A.4, srh-265, gnrr-6, C17G1.5, pals-18, R12E2.11, C03B1.10, str-231, Y43F8C.17, slc-46A, hus-1, ule-3, tat-3, Y102A5C.2, unc-47, ZC21.6, T19D12.2, gcn-2, dph-2,
grl-11, F17E9.15, Y105E8A.13, plg-1, sand-1, T07H3.7, ubc-23, srx-117, srx-13, mask-1, math-37, F43C11.4, mxl-3, srz-96, gpla-1, tba-6, inx-6, K03B4.2, B0034.2, F36H12.14, Y60C6A.2, C25F9.12, sre-36, C47E8.1, cdc-73,
spig-11, pgp-14, exos-7, col-118, R01H2.2, eor-1, Y51A2D.21, gly-6, ZK265.7, oac-53, pgk-1, pqn-74, unc-7, mbf-1, Y39A3CL.7, clik-1, srb-16, fkh-7, rfp-1, mrpl-4, ZK353.5, nhr-286, ugt-12, pct-1, F32D1.3,
mct-5, clec-178, F39F10.3, K01D12.5, let-607, pud-2.2, T23G7.3, C16B8.3, nspb-8, B0361.3, dpy-3, slc-25A37, M04F3.4, C48B6.10, ZC513.1, F14B6.6, Y48E1C.2, Y50E8A.11, ptr-19, ulp-4, rbg-3, C04G6.11, slo-2, cror-2, R11A5.3,
tbx-37, sra-3, dhcr-7, nduf-11, bckd-1A, F10C2.7, cog-1, nlp-49, str-85, sacy-1, ZK180.6, npr-36, str-155, E02C12.11, R07E5.5, B0416.2, F10G7.12, glb-29, odr-2, fbxc-24, srh-83, T06H11.5, nhr-219, Y59C2A.3, C56G2.5,
T10C6.7, C18D11.1, F19C6.3, insc-1, gst-16, T05H10.8, nspa-4, Y37H2A.1, fbxb-11, F29B9.5, gst-19, dph-1, str-41, cpn-1, T02G5.14, ZK380.5, Y39G8B.2, C52B9.10, str-92, fbxa-38, T21C9.9, F31B9.3, F58H7.1, srd-71, Y39G10AR.32,
ZK54.3, F44A2.3, lmd-5, F23H12.5, C24A11.2, Y37E3.19, F48A11.4, egli-1, linc-121, sin-3, sptf-1, sucl-2, atln-1, C29F9.5, dyrb-1, M04D8.7, damt-1, srz-99, del-3, sek-6, bre-1, F02D8.9, cest-35.2, T08G11.2, col-68,
rnh-1.3, eng-1, B0207.6, twk-44, math-23, asic-2, T16G1.7, ptr-23, mmcm-1, ZC317.7, C53A5.11, fbxc-17, sdz-14, cnc-8, wago-2, ceh-83, B0403.3, F36D1.12, cab-1, B0410.3, bgnt-1.1, nhr-65, idpp-7, kbp-4, ufl-1,
M18.6, gob-1, rha-1, utx-1, F19F10.8, vps-26, kin-4, htas-1, F16G10.9, ttr-38, tag-266, B0025.5, oac-35, cutl-18, Y47G6A.33, sto-1, T28F3.9, Y37H9A.1, K08D8.11, VM106R.1, col-115, lpd-5, Y57A10A.2, T26E3.8, F02E9.7,
nhr-261, F55A3.2, col-106, clec-125, oac-49, lgc-22, glf-1, Y102A5C.27, agxt-1, sws-1, F42A9.8, ddr-2, nssp-81, F47B3.5, hecw-1, C25A1.15, sec-61.B, arrd-2, B0416.4, T07G12.8, Y47D3A.13, F49E11.8, irld-26, pdp-1, W09B7.1,
F40G12.5, Y54E2A.8, mogs-1, npr-34, M04F3.2, Y45G12C.3, pdfr-1, F41H8.2, C03H12.1, fbxb-30, F56A4.12, cyb-1, mrps-25, C28D4.4, gdi-1, T20F7.3, Y45F10D.2, col-40, Y6E2A.1, kynu-1, Y38E10A.9, memi-2, rabx-5, tag-72, rpl-9,
tsp-10, dhs-14, fkh-9, Y75B8A.6, K09F6.11, rps-8, F13E9.9, C44B12.9, smg-1, nhr-144, T25E4.2, F07G6.5, ostf-4, tni-4, dct-18, T24B8.7, str-228, wago-4, Y92H12BR.2, tftc-5, mppa-1, lam-3, nhr-37, K02F6.4, B0024.18,
adt-2, ath-1, srw-35, C17D12.3, sop-3, cblc-1, agns-1, math-26, C27D6.11, K11H12.1, C18E9.8, cest-26, T10B5.3, W08F4.3, F39F10.2, sto-6, C28C12.11, R04F11.2, srh-167, pigw-1, srw-38, T14B1.1, F16H6.8, bath-29, memb-2,
ccch-3, K09F5.1, nssp-43, R11G1.7, syg-1, lurp-3, F38E1.6, pph-4.1, snpc-1.3, melo-3, F22E5.20, srd-28, D1005.2, T22F7.4, F16G10.8, lim-8, gpd-2, F49E10.2, cee-1, Y9D1A.2, cutl-28, pdhb-1, pqn-51, W10C8.6, F36D3.8,
F21C10.5, W08F4.12, T21E8.4, srh-173, ttr-35, mif-2, nspg-13, pqn-94, 2L52.1, ndub-7, spp-12, B0454.26, M142.8, B0478.3, F57B1.5, sdz-18, M117.1, F25H2.3, nsph-4.3, M153.5, shn-1, E02H9.3, btbd-10, Y73B6BL.37, M03F8.6,
ugt-2, F49C12.3, inx-5, ZK816.1, nlr-1, nep-10, exos-8, rsa-2, metl-13, sna-2, ubr-1, Y73B3A.21, Y57G11C.1142, mpz-1, ing-3, K06H6.1, C46H11.6, srx-136, unc-39, C07G3.8, H04M03.11, nas-12, Y113G7A.22, cdk-4, rhr-2,
F46G11.6, hda-5, flp-24, C36C5.4, pugs-5, srbc-41, cpsf-1, gln-1, T04F3.4, F09F7.6, ZK643.6, ndg-4, clc-7, C36C9.5, col-121, T02C1.2, B0507.9, F48G7.10, C53A5.9, R07A4.3, fezf-1, fbxa-213, K03H1.11, smg-5, tax-4,
gpcp-1, C14C6.2, gtap-2, C27C7.7, klf-1, ttm-1, ZK1025.8, F53F1.4, slc-30A5, F20B6.7, T28A8.8, Y48G9A.7, bus-28, nhr-75, tag-10, xpf-1, T28A11.6, pink-1, rpia-1, T04C12.7, clec-163, Y57A10A.24, srh-56, clec-18, pat-4,
cyn-17, pll-1, F58H1.8, C39B10.5, K04C2.7, K10B3.1, T12A7.6, ZK1055.6, ZK945.6, ttr-13, R03G8.3, F33E2.4, pxmp-4, che-11, btb-3, ZK836.3, K02E11.7, ZK121.2, klp-11, Y22D7AR.12, rpb-7, hpo-2, Y48A6C.6, nmr-1, F19B10.2,
bath-45, C49C8.3, Y110A2AL.3, pde-2, C06B3.6, Y43F8B.23, nssp-14, lin-39, acr-17, ZC487.1, ceh-75, trpp-1, skr-4, C54E10.11, ins-25, natc-3, nas-10, ric-8, nhr-12, srd-75, cpg-1, math-33, rbm-25, idh-2, R05G6.1,
fipr-18, btb-18, fbxa-116, F58E2.2, acs-2, zyg-11, set-26, dbt-1, ntl-2.2, D2092.4, T21C9.13, fbxb-98, C24A8.5, srn-1, K09F6.5, pyr-1, efhc-1, srh-201, csn-2, Y62E10A.19, ebax-1, npp-21, F01G4.6, srh-102, kbp-5,
fbxc-40, clc-33, mml-1, ZC239.6, ent-3, ugt-36, mib-1, saeg-1, C18H2.5, T25B9.12, Y57G11C.30, dhp-2, R01E6.2, pals-3, vps-51, clpf-1, Y51A2D.8, nlp-5, ZK688.5, wapl-1, urb-1, K10D11.7, cip-2A, cpna-4, B0511.2,
egl-27, cyc-2.1, T16G1.3, arrd-16, W02F12.8, clec-180, C16A11.10, rde-10, kvs-5, R07E3.6, W06G6.11, coq-2, srh-82, col-109, Y54G11A.17, rpt-2, spe-47, F30A10.2, mpz-6, F15B9.6, hrg-1, K02E7.1, Y73B6BL.14, C37C3.11, fat-3,
F36D3.1, ZK1251.3, grd-16, M04G7.1, T19B10.12, Y62E10A.6, F33E2.7, hlh-30, C04C3.4, lev-11, Y56A3A.31, F43E2.11, B0244.15, ZK666.1, acs-12, idhg-2, Y71H2AL.2, math-29, C34B2.11, arf-1, C09G9.3, znfx-1, W08F4.10, T27A1.1, F38E1.3,
ttll-9, B0304.4, T16A9.3, K03B8.11, Y38C1AB.5, set-32, cutl-24, cyp-33C11, C38D4.7, nhl-2, gtnt-10, C25A8.5, F35A5.2, flp-12, T19A5.3, let-99, T05C3.2, F59A3.12, nduv-3, Y19D10A.6, aps-3, F44E7.3, F10C2.3, Y75B8A.13, sel-15,
cogc-3, vha-15, C32F10.4, fbxa-59, ZK1240.1, lgmn-1, hil-1, F35A5.8, F41E6.5, F25B5.3, nhr-168, exos-4.2, fbxa-155, glct-2, VZK822L.2, F48F7.6, sem-4, nlp-80, nstp-4, lfe-2, F47G9.6, F55A11.1, gcst-1, Y105C5B.3, 21ur-15405,
phb-2, F15H10.12, T27A8.7, C05E4.7, W01A11.7, K08C7.6, B0212.3, Y74C10AR.2, eya-1, col-49, Y47H9C.8, pals-16, mett-10, scm-1, clec-191, C39D10.11, nas-39, F54D1.6, F47B8.2, fkb-1, T24D5.1, che-10, pigm-1, sams-1, otub-1,
F53A2.1, clec-218, sec-22, oxa-1, srz-11, srxa-19, mrps-27, unc-104, str-14, Y75B12B.1, skat-1, srh-44, frpr-7, W09B6.5, Y17G7B.3, fbxa-2, nlp-11, F53F4.1, R03D7.15, drh-1, T24C2.3, Y36E3A.2, dpy-8, W08G11.3, disl-2,
ipla-6, K11H12.9, B0563.5, sdz-15, rft-2, K07B1.4, skr-17, srh-231, ZK1010.10, frpr-14, hpo-31, sra-14, F37C12.18, D1022.4, elo-6, C17B7.3, zig-10, sams-3, T27A1.2, har-2, dod-20, ZC404.1, cest-5.2, pals-24, F21C10.10,
nlp-25, unc-119, tag-273, T27E7.4, F33D11.2, R07B1.9, F35F10.5, twk-5, Y75D11A.6, F26F12.3, msp-77, slc-25A18.2, nuaf-5, gfrp-1, pfn-1, vha-14, tmem-184, M03D4.4, scl-14, Y57G11C.1144, F52E1.5, F59H6.14, rps-16, ugt-16, sru-12,
grl-4, clec-115, ins-23, F14D7.8, K07F5.14, clp-2, rgs-3, E04A4.3, R07A4.4, F02H6.6, srx-82, T23B3.2, F17E9.2, lem-4, srh-128, gtnt-18, ZK1225.1, npp-14, cyp-13A8, egrh-2, Y49E10.10, T05E12.9, F53B6.7, rod-1, npr-14,
Y38H6C.9, fbxb-49, scc-3, D1054.8, epic-1, F22D6.8, F25E5.16, T22D1.2, F26D2.13, ncs-1, T28F4.6, egrh-1, pana-1, W07G4.2, C07H4.1, F14F9.3, C34C6.10, srt-31, Y48G8AL.12, str-10, cyn-11, rnp-4, mdt-21, F55A4.7, C30G12.4,
srw-12, col-114, tftc-1, M110.3, srx-74, F16G10.5, K04F10.7, Y45F10B.3, unc-63, W05E10.5, srz-48, Y2H9A.4, gst-21, srxa-10, F28B4.1, T12D8.10, C10G11.8, aatf-1, ppm-2, Y54G2A.12, F55D12.6, gtl-2, srlf-3, F13G3.6, T04G9.7,
fbxb-86, K10D3.6, nsf-1, his-15, srh-27, cnt-2, F28F9.2, maph-1.3, T04A6.1, nepr-1, hxk-2, fbxa-40, idpp-9, Y15E3A.5, D1069.3, T08B2.11, srw-79, sel-12, W05B2.7, C32F10.8, clec-110, hsp-12.3, W04D2.4, F26F2.13, seb-2,
let-92, Y73F8A.1159, larp-1, Y97E10AR.2, D1007.15, lim-7, H34I24.2, prdx-6, got-2.1, svh-1, tsp-7, fbxc-54, rpy-1, clec-127, F40F12.3, M01G5.1, nhr-203, W08D2.11, wdr-5.1, txdc-17, nhr-202, puf-9, C01G5.5, E02C12.12, mct-2,
C28G1.6, F52C9.3, nsun-5, Y116F11B.8, Y41D4B.11, arx-7, F49C12.1, C17H12.11, R186.3, R148.5, ufd-1, nstp-7, F59B1.6, nhx-9, W09C2.8, F54D5.23, Y119D3B.14, R09E10.1, ZK563.2, W06G6.21, T23B7.2, egl-15, gnrr-7, Y39B6A.69, ceh-38,
F36F2.2, Y35H6.3, stdh-2, ubq-1, acdh-8, Y71G12B.17, ddx-35, spp-7, scrm-8, sdz-36, ttr-45, hdl-2, tbx-30, flp-28, C16A11.7, cyp-34A6, F58D2.4, K08D10.14, cnx-1, pkg-2, ndua-2, T04F8.2, etfb-1, F21D5.3, C32H11.3,
imph-1, rga-9, T06E6.10, gyg-1, F59E11.6, C25A11.2, F21A3.3, sym-3, K03A11.5, ZC21.9, srv-2, gtnt-35, hsp-16.11, W03F9.3, unc-69, C29G2.6, F53F4.16, math-30, srh-113, sri-5, perm-1, T21E8.5, anmt-3, Y57A10A.4, lgc-58
